Organism: Arabidopsis thaliana
Source: Plant Cistrome DAP-seq (O'Malley et al. 2016)
Assay: DAP-seq on native, methylated leaf genomic DNA
Peaks: 119
Target rule: peak summit from 1,000 bp upstream to 200 bp downstream of the gene start

Genes with a peak near their start (30):
AT5G07170, AT2G01023, AT1G14205, TRFL7, TASIR-ARF, AT1G19397, PRF5, MAP65-2, NADK1, Tudor2, TBL9, AT3G58320, AT2G24545, OVA5, AT2G34340, MGP, AT5G37430, ARF22, REME1, AT3G41761, AT3G41979, NDF5, AT1G34380, AT4G14600, PSRP4,
AT5G51300, AT3G26550, AT2G08986, AT5G57730, AT5G63740

Regulon: GATA16 binding targets
Family: C2C2gata
Product: GATA transcription factor 16
GEO sample: GSM1925212
